congenital myopathy 9B
Rattus norvegicus, Rat Genome Database disease ontology annotations

A congenital myopathy that is neonatal hypotonia followed by mildly delayed walking in childhood, mainly affecting proximal muscles, and that has material basis in homozygous mutation in the FXR1 gene on chromosome 3q28. Biallelic mutation in the FXR1 gene also causes CMYP9A.

Identifier: DOID:0081344
Synonyms: CMYO9B; CMYP9B; Congenital Myopathy 9B, Proximal, with Minicore Lesions; Congenital Proximal Myopathy with Minicore Lesions; MYOPMIL; ongenital proximal myopathy 9B with minicore lesions
Parent terms: is a autosomal recessive disease; is a congenital myopathy
Evidence codes: ISO sequence orthology

Genes annotated directly (1):
- Fxr1 (FMR1 autosomal homolog 1): ISO from OMIM; ISO from ClinVar PMID:25741868
